# MIR5645

Organism: Arabidopsis thaliana
Source: miEAA, miRBase Family precursor

microRNAs (6):
- ath-MIR5645a
- ath-MIR5645b
- ath-MIR5645c
- ath-MIR5645d
- ath-MIR5645e
- ath-MIR5645f
